Curated Gene Ontology annotations of one organism
Evidence codes: ISS sequence or structural similarity

symbiont-mediated suppression of host toll-like receptor signaling pathway (biological process, GO:0039722)
- P13890 (Structural polyprotein): involved in, ISS

host cell Golgi apparatus (cellular component, GO:0044177)
- P13890: located in, ISS

host cell cytoplasm (cellular component, GO:0030430)
- P13890: located in, ISS
- P13887 (Polyprotein P1234): located in, ISS

host cell cytoplasmic vesicle membrane (cellular component, GO:0044162)
- P13887: located in, ISS

host cell endoplasmic reticulum (cellular component, GO:0044165)
- P13890: located in, ISS

host cell nucleus (cellular component, GO:0042025)
- P13890: located in, ISS
- P13887: located in, ISS

host cell plasma membrane (cellular component, GO:0020002)
- P13890: located in, ISS
- P13887: located in, ISS

virion membrane (cellular component, GO:0055036)
- P13890: located in, ISS

ATP hydrolysis activity (molecular function, GO:0016887)
- P13887: enables, ISS

mRNA 5'-triphosphate monophosphatase activity (molecular function, GO:0140818)
- P13887: enables, ISS

poly(A) RNA polymerase activity (molecular function, GO:1990817)
- P13887: enables, ISS

ribonucleoside triphosphate phosphatase activity (molecular function, GO:0017111)
- P13887: enables, ISS

Organism: Ross river virus (STRAIN NB5092)
